Transcription factor: ZNF556 (zinc finger protein 556)
Species: Homo sapiens
Database: DoRothEA, low-confidence levels D and E
Confidence scale: A (highest, curated) to E (lowest, predicted from motifs or co-expression)

Confidence E, positive mode of regulation (244):
KMT2D, POFUT2, POLR2J3, MRPL45, SERPINA10, SNAPC4, SKA1, B3GNT6, KIAA2012, PCDHGC4, SLC52A1, AKAP17A, ARFGAP1, VSIG1, PHF8, SETD5, MSH5, ANKLE2, NPIPA7, SLC28A2, BCL2L14, TMEM212, CFAP74, HELB, UVSSA,
CDH7, ZNF276, ADGRD2, ANAPC2, GTF3C2, KANSL1, MFSD2B, INO80D, EBLN2, ZNF841, NIBAN3, RBM34, HNF1A, PKD2L2, PCDHGC5, UFD1, ZNF207, NFATC2IP, MNMIP1, PLXNA3, ERVW-1, ASB3, EDC4, CDK5RAP1, SLC9A4,
GAK, L1TD1, MYO9B, B4GALNT2, HHLA1, RPAIN, ZNG1E, ZC3H11D, UBE2V1, AKT2, NPHS1, SHISA9, PIGG, WDR90, FSD2, LMX1B, NPFFR1, CACNG8, ANKHD1, CELF1, ADGRF1, PPP1R7, DNAJC22, MYT1L, TMIGD2,
GABARAP, ZNF506, NPIPB5, ANKRD52, LRCH4, WDR73, AARS2, ZNF555, TRIM72, GSG1, HNRNPH1, STX8, NPIPB11, ATAT1, GCSAM, LRIG2, PALM2AKAP2, SREK1, EPPIN, ATXN7, C20orf144, STRADA, PPT2-EGFL8, HYPK, AKR1B15,
DNAJC5B, ZYG11A, SPDYE5, ZNF587, TRMU, NPAP1, MAML1, SPNS1, PRMT8, RBM33, CNR2, RHBG, SCLY, ARID3B, HAP1, KIR3DX1, ARHGEF2, GRIPAP1, RNF222, SLC13A5, NBPF9, SUPT4H1, FGF5, MYLK3, DIP2A,
TVP23C, SAG, ENGASE, KCNA7, NPIPB3, PLCXD1, GPN3, MAS1, SPIB, MAPK8IP3, AARSD1, AQP6, AP1S3, IFNLR1, MAB21L3, LPO, SLC5A5, MMADHC, U2AF1, VDAC2, DYDC1, CNBD2, MYO19, BRF1, VWA5B1,
PROSER3, CCDC200, MROH1, CYTH1, RGPD5, PRR19, DNHD1, GHITM, EPCIP, CYSLTR1, CFAP97D1, KHDC4, ZNG1C, CYP4F8, SPP2, MIR9-1HG, VBP1, RAB3B, KMT2B, CFAP54, LENG8, ENTPD4, BOLL, ORC6, LTB4R2,
NPIPB4, RBM14-RBM4, PCMT1, SAP18, AGXT, IAPP, CA5A, CCNT2, GABRG3, ALKBH6, CLASRP, UNC80, PIWIL1, ATP1B4, ZBTB48, UPK1B, PABPN1, SF3B6, MGAT4C, MS4A10, SEC14L4, BAZ2A, RASEF, PDE6A, HES2,
EXD1, COX6B2, FAM9C, CNOT9, LTAP1, MRNIP, DDX47, TCF23, MDM4, DSTN, MAP3K15, KDM2A, TMEM52B, CLK3, MAPKBP1, ZNF483, PRDM15, RPL7, SIN3B, ZBTB8B, SUGP2, BRK1, CCDC198, XRCC3, MBD1,
SVOP, ACBD7, DPH1, RPL23A, OGT, IZUMO2, ATCAY, MCF2L2, DDX39B, IRF9, SLC36A2, ZMIZ2, CDH18, ANKS4B, ATP6V1E1, RPL21, TTLL4, PLA2G4E, ATP5PF
